# mmu04630 Jak STAT signaling pathway

Organism: Mus musculus
Source: miEAA, miRWalk Pathways mature

microRNAs (55):
- mmu-miR-324-3p
- mmu-miR-122-5p
- mmu-miR-101a-3p
- mmu-miR-21a-5p
- mmu-miR-132-3p
- mmu-miR-758-3p
- mmu-miR-16-5p
- mmu-miR-301a-3p
- mmu-miR-483-5p
- mmu-miR-301b-3p
- mmu-let-7c-5p
- mmu-miR-195a-5p
- mmu-miR-20a-5p
- mmu-miR-451a
- mmu-miR-466h-5p
- mmu-miR-29c-3p
- mmu-miR-340-5p
- mmu-mir-29a
- mmu-miR-26a-5p
- mmu-miR-149-5p
- mmu-let-7a-5p
- mmu-let-7b-5p
- mmu-miR-24-3p
- mmu-miR-206-3p
- mmu-miR-425-5p
- mmu-miR-223-3p
- mmu-miR-15a-5p
- mmu-miR-503-5p
- mmu-miR-709
- mmu-miR-93-5p
- mmu-mir-483
- mmu-miR-124-3p
- mmu-miR-362-5p
- mmu-miR-30e-5p
- mmu-miR-449a-5p
- mmu-miR-126a-3p
- mmu-miR-9-5p
- mmu-miR-106b-5p
- mmu-miR-7b-5p
- mmu-miR-17-5p
- mmu-miR-375-3p
- mmu-miR-106a-5p
- mmu-mir-132
- mmu-miR-19b-3p
- mmu-miR-297a-5p
- mmu-miR-181a-5p
- mmu-miR-155-5p
- mmu-miR-142a-3p
- mmu-miR-145a-5p
- mmu-miR-136-5p
- mmu-miR-133a-3p
- mmu-miR-541-5p
- mmu-miR-466l-3p
- mmu-miR-146a-5p
- mmu-mir-98
